tripeptide transmembrane transporter activity (GO:0042937)
Homo sapiens, miEAA, GO Annotations indirect mature

microRNAs (18):
hsa-miR-1827, hsa-miR-3929, hsa-miR-4478, hsa-miR-4649-3p, hsa-miR-4691-3p, hsa-miR-4722-5p, hsa-miR-4768-3p, hsa-miR-485-5p, hsa-miR-665, hsa-miR-6746-5p, hsa-miR-6771-5p, hsa-miR-6808-5p, hsa-miR-6884-5p, hsa-miR-6893-5p, hsa-miR-7160-5p, hsa-miR-7977, hsa-miR-92b-3p, hsa-miR-940
